Relations of Homo sapiens SLC10A2 in curated interaction databases, through Pathway Commons

SLC10A2 interacts with C3orf52 (IntAct/BioGRID) [PMID 32296183]; CCL4L1 (IntAct/BioGRID) [PMID 32296183]; CCL4L2 (IntAct/BioGRID) [PMID 32296183]; CLPTM1 (BioGRID) [PMID 33961781]; CTXN3 (IntAct/BioGRID) [PMID 32296183]; EFNA5 (IntAct/BioGRID) [PMID 32296183]; IFITM3 (IntAct/BioGRID) [PMID 32296183]; NRM (IntAct/BioGRID) [PMID 32296183]; PPIE (IntAct/BioGRID) [PMID 28514442]; PSENEN (IntAct/BioGRID) [PMID 32296183]; TEX264 (IntAct/BioGRID) [PMID 32296183]; TMEM222 (IntAct/BioGRID) [PMID 32296183]; UPK1B (IntAct/BioGRID) [PMID 32296183].